Organism: Homo sapiens
Source: Harmonizome dataset PFOCR Pathway Figure Associations 2024
Set type: pathway
Association: protein-pathway associations extracted from figures in published literature
Measurement: association by literature curation

Genes (27):
ADA, ATF2, CASP9, CAT, CD4, CRK, EPOR, EREG, ETS2, FGF1, FOS, IL16, JUN, JUND, MAP2K4, MAPK1, MAPK14, MOS, NOS1, PSME3, PTEN, PTGS2, RB1, RIPK2, SOCS3,
SP3, TRAF6

Set: PMC1594921__F6
Immunological regulatory IL-10 and MAP kinase pathways (Pathway Figure Optical Character Recognition, )
Study: PMC1594921
Link: https://pfocr.wikipathways.org/figures/PMC1594921__F6.html
